# molybdopterin cofactor biosynthetic process

Organism: Macaca mulatta
Source: Gene Ontology annotations
Aspect: biological process
Evidence codes: IEA electronic annotation

The chemical reactions and pathways resulting in the formation of the molybdopterin cofactor (Moco), essential for the catalytic activity of some enzymes, e.g. sulfite oxidase, xanthine dehydrogenase, and aldehyde oxidase. The cofactor consists of a mononuclear molybdenum (Mo-molybdopterin) or tungsten ion (W-molybdopterin) coordinated by one or two molybdopterin ligands.

Genes annotated directly: involved in, IEA (4):
- GPHN (gephyrin)
- MOCOS (molybdenum cofactor sulfurase)
- MOCS1 (molybdenum cofactor synthesis 1)
- MOCS2 (molybdenum cofactor synthesis 2)

Further genes annotated to more specific terms (2):
A0A5F7ZLS6, MOCS3

Identifier: GO:0032324
Synonyms: molybdopterin cofactor anabolism; molybdopterin cofactor synthesis
Parent terms: is a molybdopterin cofactor metabolic process; is a organophosphate biosynthetic process
Child terms with annotated genes: Mo-molybdopterin cofactor biosynthetic process (6)
